# RNAs, Ro60-associated Y (RNY)

Organism: Homo sapiens
Source: HGNC gene groups

Y RNAs are small non-coding RNAs. They are components of the Ro60 ribonucleoprotein particle which is a target of autoimmune antibodies in patients with systemic lupus erythematosus. References: PMID:6187471, PMID:7520568, PMID:7539809, PMID:8836182, PMID:32090359.

Members (4):
RNY3, RNY1, RNY5, RNY4

Identifier: HGNC group 853
Parent terms: subgroup of Non-coding RNAs
